# hsa-miR-4278

Organism: Homo sapiens
Source: Harmonizome dataset TargetScan Predicted Nonconserved microRNA Targets
Set type: microRNA
Association: target gene-microRNA associations predicted using nonconserved miRNA seed sequences
Measurement: association by computational motif search

Genes (266):
VSNL1, TINAG, CNTD1, NCAPH2, RCN1, TXNDC5, HNRNPLL, GPD1L, ACCSL, MAN1A2, HJV, STX17, ACAP2, AKT2, TCEAL1, RAVER2, ZNF395, ARPIN, SRSF2, PRICKLE4, EFS, STAM2, VWA5B1, TRIM44, NOX5,
LENEP, SALL2, PHLPP1, MTMR9, HTRA2, TGFBI, SEMA4F, SMAGP, NKX2-4, TBX10, ABCF1, STRN3, GFRA4, PRUNE1, WEE1, TMEM242, ITFG2, CD83, PMPCB, FUZ, STXBP4, MXI1, NKX2-1, DCLK1, LCP1,
SLCO1A2, ZNF442, HAUS5, CCDC33, DBF4, TP63, LMAN1, PRLR, BCL9, HSP90B1, GRN, CD3E, CPLX4, INSM2, HEMGN, MMP19, SPTSSB, BTN2A2, NAV1, ASL, SLC38A4, HSPB6, FGF18, TFCP2, JPH3,
GDI1, GSTM2, ADRA2C, PDE11A, KAT2B, SMIM24, RYR1, SLC43A1, PUS7L, CDK1, DLX3, VASH1, GSTM1, UBE2G1, CUEDC2, OAS2, RTP1, PRDM2, XYLB, TMEM229B, TNFAIP3, PIAS3, SYT12, LZTS3, BEST2,
NUBP2, BOK, KATNAL2, CHID1, VPS13C, STOM, TMED2, CD81, PDIK1L, LRP3, NTSR1, ARL8A, PPIE, DVL3, TRAPPC10, BAIAP2L2, SIM2, NUP50, CLDN1, GALNT16, ABAT, PTPN18, GPR26, TNFAIP2, PBX2,
SEMA4D, MVB12B, HNF4A, LSMEM2, ATP2B2, ALPG, RAB27A, PRR23C, SOX12, RGL1, BACE1, ZC3H12C, SLC25A27, TSHR, JAKMIP3, ATAD3C, AK4, COX6B2, LAPTM5, RXRA, EPB41L4B, DCAF8, BCL2L1, IL17C, HCN3,
GNAI3, GREM2, NPTX1, USB1, SYT4, SLC25A21, WDR35, POLH, RNF40, FOXQ1, STC2, CRIPT, CAMK2A, CRHR2, DISP3, PGF, ZNRF2, SRF, SDF2, INAVA, HSDL2, HGF, HLCS, MEGF11, ATF3,
SLC39A11, HECTD2, DGKZ, ARCN1, GOLM2, FLJ45513, ZKSCAN1, TMX2, GNB4, RLBP1, LATS1, TMEM169, ASAH1, KDM5B, STK35, MFRP, STK40, MKRN3, IGF2R, SYNC, HOXB3, SETD1B, PLAC8L1, USP53, RASSF10,
SUSD2, KRTAP1-3, NUDT4, RAB2B, ALOX12, RAPGEF1, BIRC2, WDR82, ALDH7A1, SCRT2, MALT1, ARF4, TLNRD1, S1PR3, PDE6G, PNPO, XKR4, SEC14L5, OR51M1, ACTN4, OTUD3, ABLIM2, MTAP, TOGARAM1, IGF2BP3,
MRGPRX2, RHOC, PATZ1, E2F2, CCDC68, ELP5, TMEM71, SERTAD1, IGF2BP1, TXNDC12, UQCRB, SAMD8, WIPI1, ATP6V1B2, LHFPL4, LMO3, RND1, SLC5A3, ERBB3, SLC2A11, FSTL4, CD207, KRT36, SFXN3, BAK1,
MOBP, PSMB2, LMO4, COL1A1, LAS1L, SLC25A26, NAIF1, SMPDL3B, TCP11L1, KIF6, DUS2, SNX32, MAP3K13, HIC2, KCMF1, LAMP5

Link: http://www.targetscan.org/cgi-bin/targetscan/vert_70/targetscan.cgi?mirg=hsa-miR-4278
